Gene set: PMC10290283-biol-2022-0622-sm3.pdf-223-ZNF576 ZNF576
Species: Homo sapiens
Database: Enrichr library Rummagene transcription factors
Study: PMC10290283
Set type: gene sets mined from supplementary tables of open-access papers
Resource: https://rummagene.com/

Genes (39):
- ADAMTS2 (ADAM metallopeptidase with thrombospondin type 1 motif 2)
- ADAT3 (adenosine deaminase tRNA specific 3)
- AFF1 (ALF transcription elongation factor 1)
- ANKRA2 (ankyrin repeat family A member 2)
- AP3M1 (adaptor related protein complex 3 subunit mu 1)
- ATP5MK (ATP synthase membrane subunit k)
- CD151 (CD151 molecule (Raph blood group))
- CNNM3 (cyclin and CBS domain divalent metal cation transport mediator 3)
- COMMD3 (COMM domain containing 3)
- DENND5B (DENN domain containing 5B)
- DEPP1 (DEPP autophagy regulator 1)
- DHX9 (DExH-box helicase 9)
- DNAAF9 (dynein axonemal assembly factor 9)
- EIPR1 (EARP complex and GARP complex interacting protein 1)
- FZD1 (frizzled class receptor 1)
- GALR1 (galanin receptor 1)
- GDF7 (growth differentiation factor 7)
- L1TD1 (LINE1 type transposase domain containing 1)
- MAGI2 (membrane associated guanylate kinase, WW and PDZ domain containing 2)
- MAP3K14 (mitogen-activated protein kinase kinase kinase 14)
- METTL27 (methyltransferase like 27)
- MME (membrane metalloendopeptidase)
- MYH7B (myosin heavy chain 7B)
- NDUFAF8 (NADH:ubiquinone oxidoreductase complex assembly factor 8)
- NOP2 (NOP2 nucleolar protein)
- PHF21A (PHD finger protein 21A)
- PLPPR2 (phospholipid phosphatase related 2)
- POLD3 (DNA polymerase delta 3, accessory subunit)
- PPP1R13L (protein phosphatase 1 regulatory subunit 13 like)
- PPP2R2B (protein phosphatase 2 regulatory subunit Bbeta)
- RNF11 (ring finger protein 11)
- SLC4A11 (solute carrier family 4 member 11)
- TM9SF4 (transmembrane 9 superfamily member 4)
- TMC3 (transmembrane channel like 3)
- TONSL (tonsoku like, DNA repair protein)
- UPF2 (UPF2 regulator of nonsense mediated mRNA decay)
- XPO7 (exportin 7)
- ZNF398 (zinc finger protein 398)
- ZSCAN30 (zinc finger and SCAN domain containing 30)
